Gene set: PMC5662764-41467 2017 1383 MOESM11 ESM.txt--IR INSR
Species: Homo sapiens
Database: Enrichr library Rummagene kinases
Study: PMC5662764
Set type: gene sets mined from supplementary tables of open-access papers
Resource: https://rummagene.com/

Genes (34):
- CRTC2 (CREB regulated transcription coactivator 2)
- FUT1 (fucosyltransferase 1 (H blood group))
- MTCP1 (mature T cell proliferation 1)
- PDPK1 (3-phosphoinositide dependent protein kinase 1)
- PDPK2P (3-phosphoinositide dependent protein kinase 2, pseudogene)
- PHLPP1 (PH domain and leucine rich repeat protein phosphatase 1)
- PHLPP2 (PH domain and leucine rich repeat protein phosphatase 2)
- PIK3CA (phosphatidylinositol-4,5-bisphosphate 3-kinase catalytic subunit alpha)
- PIK3CB (phosphatidylinositol-4,5-bisphosphate 3-kinase catalytic subunit beta)
- PIK3CD (phosphatidylinositol-4,5-bisphosphate 3-kinase catalytic subunit delta)
- PIK3CG (phosphatidylinositol-4,5-bisphosphate 3-kinase catalytic subunit gamma)
- PIK3R1 (phosphoinositide-3-kinase regulatory subunit 1)
- PIK3R2 (phosphoinositide-3-kinase regulatory subunit 2)
- PIK3R3 (phosphoinositide-3-kinase regulatory subunit 3)
- PPP2CA (protein phosphatase 2 catalytic subunit alpha)
- PPP2CB (protein phosphatase 2 catalytic subunit beta)
- PPP2R1B (protein phosphatase 2 scaffold subunit Abeta)
- PPP2R2A (protein phosphatase 2 regulatory subunit Balpha)
- PPP2R2B (protein phosphatase 2 regulatory subunit Bbeta)
- PPP2R2C (protein phosphatase 2 regulatory subunit Bgamma)
- PPP2R2D (protein phosphatase 2 regulatory subunit Bdelta)
- PPP2R3A (protein phosphatase 2 regulatory subunit B''alpha)
- PPP2R3B (protein phosphatase 2 regulatory subunit B''beta)
- PPP2R3C (protein phosphatase 2 regulatory subunit B''gamma)
- PPP2R5A (protein phosphatase 2 regulatory subunit B'alpha)
- PPP2R5B (protein phosphatase 2 regulatory subunit B'beta)
- PPP2R5C (protein phosphatase 2 regulatory subunit B'gamma)
- PPP2R5D (protein phosphatase 2 regulatory subunit B'delta)
- PPP2R5E (protein phosphatase 2 regulatory subunit B'epsilon)
- PTEN (phosphatase and tensin homolog)
- RAC1 (Rac family small GTPase 1)
- TCL1A (TCL1 family AKT coactivator A)
- TCL1B (TCL1 family AKT coactivator B)
- THEM4 (thioesterase superfamily member 4)
